Gene set: KEGG_MEDICUS_REFERENCE_SEMA3_CRMP2_MAPT_AXON_GUIDANCE_SIGNALING
Species: Homo sapiens
Database: MSigDB 2026.2.Hs, KEGG MEDICUS pathways
Description: Pathway Definition from KEGG: SEMA3A -> PLXNA1+NRP1 -> FYN,FES,FER -> (CDK5+CDK5R1) -> CRMP1/2,MAPT == (TUBA+TUBB). SEMA3-CRMP2/MAPT axon guidance signaling. Pathway ID: N01835. Pathway type: Reference. Pathway class: nt06541 Cytoskeleton in neurons.
Exact source: N01835

Members (28):
CDK5, CDK5R1, CRMP1, DPYSL2, FER, FES, FYN, MAPT, NRP1, PLXNA1, SEMA3A, TUBA1A, TUBA1B, TUBA1C, TUBA3C, TUBA3D, TUBA3E, TUBA4A, TUBA8, TUBB, TUBB1, TUBB2A, TUBB2B, TUBB3, TUBB4A,
TUBB4B, TUBB6, TUBB8
